Relations of Homo sapiens DNAJC12 in MSigDB transcription factor motif sets, through Pathway Commons

DNAJC12 has its expression controlled by PCBP1.